# GLI3 is processed to GLI3R by the proteasome

Organism: Homo sapiens
Source: Harmonizome dataset Reactome Pathways 2014
Set type: pathway

Genes (59):
BTRC CSNK1A1 CUL1 GLI3 GSK3B PRKACA PRKACB PRKACG PSMA1 PSMA2 PSMA3 PSMA4 PSMA5 PSMA6 PSMA7 PSMA8 PSMB1 PSMB10 PSMB11 PSMB2 PSMB3 PSMB4 PSMB5 PSMB6 PSMB7
PSMB8 PSMB9 PSMC1 PSMC2 PSMC3 PSMC4 PSMC5 PSMC6 PSMD1 PSMD10 PSMD11 PSMD12 PSMD13 PSMD14 PSMD2 PSMD3 PSMD4 PSMD5 PSMD6 PSMD7 PSMD8 PSMD9 PSME1 PSME2 PSME3
PSME4 PSMF1 RBX1 RPS27A SKP1 SUFU UBA52 UBB UBC

Link: http://www.reactome.org/PathwayBrowser/#/R-HSA-5610785
